# olfactory bulb development

Organism: Homo sapiens
Source: Harmonizome dataset GO Biological Process Annotations 2015
Set type: biological process

The progression of the olfactory bulb over time from its initial formation until its mature state. The olfactory bulb coordinates neuronal signaling involved in the perception of smell. It receives input from the sensory neurons and outputs to the olfactory cortex. (Gene Ontology, GO_0021772)

Genes (20):
- AGTPBP1 (ATP/GTP binding carboxypeptidase 1)
- CHD7 (chromodomain helicase DNA binding protein 7)
- CRTAC1 (cartilage acidic protein 1)
- DLX2 (distal-less homeobox 2)
- DPYSL2 (dihydropyrimidinase like 2)
- EFNA2 (ephrin A2)
- EOMES (eomesodermin)
- EXT1 (exostosin glycosyltransferase 1)
- FEZF1 (FEZ family zinc finger 1)
- ID2 (inhibitor of DNA binding 2)
- KIF14 (kinesin family member 14)
- LHX2 (LIM homeobox 2)
- LRRK2 (leucine rich repeat kinase 2)
- NR2E1 (nuclear receptor subfamily 2 group E member 1)
- PAX6 (paired box 6)
- PCNT (pericentrin)
- RPGRIP1L (RPGRIP1 like)
- SEMA3A (semaphorin 3A)
- SKI (SKI proto-oncogene)
- TTC8 (tetratricopeptide repeat domain 8)

Link: http://amigo.geneontology.org/amigo/term/GO:0021772
